Organism: Candida tropicalis MYA-3404
Source: Gene Ontology annotations
Aspect: cellular component
Evidence codes: IEA electronic annotation

Genes annotated directly: located in, IEA (66):
- BUD2 (Bud2p)
- SSA2 (Hsp70 family chaperone)
- PGA13 (Pga13p)
- CTRG_03341 (uncharacterized protein)
- SAP9 (aspartyl protease)
- CTRG_02074 (uncharacterized protein)
- CHT2 (GPI-linked chitinase CHT2)
- HSP90 (Hsp90 family chaperone)
- MET6 (5-methyltetrahydropteroyltriglutamate-homocysteine S-methyltransferase)
- PHR2 (1,3-beta-glucanosyltransferase)
- CTRG_04937 (uncharacterized protein)
- BGL2 (glucan 1,3-beta-glucosidase)
- SIM1 (SUN family protein)
- CTRG_02071 (uncharacterized protein)
- CAT1 (catalase A)
- SAP8 (Sap8p)
- CTRG_04948 (CFEM domain-containing protein)
- SSB1 (Hsp70 family ATPase)
- UTR2 (Utr2p)
- ADH1 (Adh1p)
- SAP10 (aspartyl protease SAP10)
- CTRG_00477 (uncharacterized protein)
- RBT5 (Rbt5p)
- CTRG_02226 (peroxiredoxin)
- CTRG_00478 (uncharacterized protein)
- RHD3 (Rhd3p)
- TOS1 (Tos1p)
- PHR1 (Phr1p)
- NCE102 (Nce102p)
- PGK1 (phosphoglycerate kinase)
- GPM1 (phosphoglycerate mutase)
- PGA4 (1,3-beta-glucanosyltransferase)
- ECM331 (Ecm331p)
- ATC1 (alpha,alpha-trehalase)
- APE2 (metallo-aminopeptidase)
- GPM2 (Gpm2p)
- TEF1 (translation elongation factor EF-1 alpha)
- PRT1 (translation initiation factor eIF3 subunit b)
- ENO1 (phosphopyruvate hydratase)
- CTRG_02229 (uncharacterized protein)
- PIR1 (beta-1,3-glucan linked protein)
- CTRG_01132 (uncharacterized protein)
- DFG5 (putative mannan endo-1,6-alpha-mannosidase)
- RSR1 (Ras family GTPase)
- TPI1 (triose-phosphate isomerase)
- CTRG_00352 (uncharacterized protein)
- MP65 (putative family 17 glucosidase)
- CTRG_01767 (uncharacterized protein)
- CTRG_00099 (CFEM domain-containing protein)
- PRA1 (Pra1p)
- GAP1 (Gap1p)
- HSP70 (Hsp70 family chaperone)
- PGA59 (Pga59p)
- CTRG_05838 (uncharacterized protein)
- PLB5 (Plb5p)
- CRH11 (transglycosylase)
- TDH3 (glyceraldehyde-3-phosphate dehydrogenase (phosphorylating))
- SUN41 (putative glucosidase)
- PGA53 (Pga53p)
- SSR1 (Ssr1p)
- PGA1 (Pga1p)
- CTRG_01856 (uncharacterized protein)
- PGA62 (Pga62p)
- CTRG_01924 (uncharacterized protein)
- FBA1 (fructose-bisphosphate aldolase)
- CYC3 (holocytochrome c synthase)

Further genes annotated to more specific terms (43):
- ATP1 (F1F0 ATP synthase subunit alpha)
- BMH1 (14-3-3 family protein)
- CDC19 (pyruvate kinase)
- CEF3 (translation elongation factor EF-3)
- CSP37 (Csp37p)
- CTRG_00142 (peroxiredoxin family protein)
- CTRG_00350 (uncharacterized protein)
- CTRG_00473 (uncharacterized protein)
- CTRG_02543 (protein SNO4)
- CTRG_03083 (40S ribosomal protein uS14)
- CYP1 (peptidylprolyl isomerase)
- DAL81 (Dal81p)
- DDR48 (DNA damage-responsive protein 48)
- EBP1 (Ebp1p)
- ECE1 (candidalysin)
- EFT2 (elongation factor 2)
- GPH1 (glycogen phosphorylase)
- HEM13 (coproporphyrinogen oxidase)
- INO1 (inositol-3-phosphate synthase)
- IPP1 (inorganic diphosphatase)
- MET15 (bifunctional cysteine synthase/O-acetylhomoserine aminocarboxypropyltransferase)
- NOT5 (CCR4-NOT core subunit)
- PDC11 (indolepyruvate decarboxylase 1)
- PGA45 (Pga45p)
- PST2 (Pst2p)
- PTH1 (putative phosphatidate cytidylyltransferase)
- RBE1 (sterol-binding protein)
- RPL23A (60S ribosomal protein uL14)
- RPL38 (60S ribosomal protein eL38)
- RPS1 (40S ribosomal protein eS1)
- RPS14B (40S ribosomal protein uS11)
- RPS20 (40S ribosomal protein uS10)
- RPS3 (40S ribosomal protein uS3)
- RPS6A (40S ribosomal protein eS6)
- SAM2 (methionine adenosyltransferase)
- SDH2 (succinate dehydrogenase iron-sulfur protein subunit)
- SSC1 (Hsp70 family ATPase)
- TAL1 (sedoheptulose-7-phosphate:D-glyceraldehyde-3-phosphate transaldolase)
- TEF2 (translation elongation factor EF-1 alpha)
- TKL1 (transketolase)
- UGP1 (UTP glucose-1-phosphate uridylyltransferase)
- WH11 (Wh11p)
- XYL2 (L-iditol 2-dehydrogenase)

GO term: fungal-type cell wall
A rigid yet dynamic structure surrounding the plasma membrane that affords protection from stresses and contributes to cell morphogenesis, consisting of extensively cross-linked glycoproteins and carbohydrates. The glycoproteins may be modified with N- or O-linked carbohydrates, or glycosylphosphatidylinositol (GPI) anchors; the polysaccharides are primarily branched glucans, including beta-linked and alpha-linked glucans, and may also include chitin and other carbohydrate polymers, but not cellulose or pectin. Enzymes involved in cell wall biosynthesis are also found in the cell wall. Note that some forms of fungi develop a capsule outside of the cell wall under certain circumstances; this is considered a separate structure.
Identifier: GO:0009277
Parent terms: is a cell wall
Child terms with annotated genes: cellular bud scar (1); yeast-form cell wall (47); hyphal cell wall (58)
